Gene set: AGS
Species: Homo sapiens
Database: Harmonizome dataset CCLE Cell Line Gene Expression Profiles
Set type: cell line
Association: gene-cell line associations by differential expression of gene across cell lines
Measurement: gene expression by microarray

High expression (294):
FPR3, TANGO6, ZC3H13, GATM, LGR5, GPX5, SULT1C4, SKIL, GALC, C1GALT1, RALGPS1, BMPR2, FBXO30, ZNF597, CTSE, LINC00543, CYMP, PSG11, PAGE4, FUT1, UNC5CL, DCP1A, ZNF765, SLC7A7, ZSCAN31,
GPR161, AXIN2, CST1, DDRGK1, YTHDF1, PMCH, CST4, KDM6A, GASK1B, TOR1AIP1, ENC1, AFF4, FOXC1, ZNF460, SLC46A1, DNAH6, TRPM7, ZNF223, MBIP, EDAR, FAM135A, CMKLR2, GATA4, GMFB, NKAP,
RIPK1, ATP8B3, PGM1, HS2ST1, VSIG10, SLC39A14, CPA6, SPPL2A, CEP350, ZNF814, SAE1, SLC12A2, MYH4, MSMB, BAX, C4BPB, ZSCAN5A, GPRIN2, KIF26B, SMCHD1, CD55, PLA2G2A, SGPL1, LGMN, ZNF134,
MYL7, SPATA17, PLA2G2E, KRT71, TMEM131, ZNF132, TSPO2, ZNF614, HGSNAT, LINC02905, SYNPR, TM2D2, RASGRP1, GSTM4, EXD2, ATP13A3, PGC, AFG2B, ZNF776, TSHB, PSG2, PIWIL2, SLC67A2, SUSD1, FOXQ1,
ZNF35, ZNF225, ZNF544, ACOT9, FGF20, TAGLN2, LGR4, FUT2, ZNF784, PIK3C2A, ATP11A, S100A10, USP38, RRBP1, E2F8, SNCAIP, EFNA4, KDELR1, EPHA4, SLC30A1, SEBOX, PLEKHH2, RHPN2, CST2, PPP1R2,
IZUMO1, ZNF155, WDR20, GTF2A1, SNX12, PCSK6, RGN, ZNF600, PRRG2, ZNF518A, MDN1, PCDHB13, ZNF468, ZNF180, HSP90B1, ENTPD7, VTN, FKRP, SMIM24, DTNB, ZNF670, SLC19A2, LAMA3, MERTK, IGFL2,
VIL1, STATH, SLC43A2, DDX3X, CLPTM1, PASD1, MFHAS1, PKDCC, ABCA7, SLC16A1, MYL6, LOC285847, CDC14B, USP27X, LINC01555, NBEAL1, CASP6, COL4A5, TOR1AIP2, KLHL40, EGLN3, CYP3A7, IFNL2, ATL2, CXADR,
DHX9, ZNF45, PCDH7, GRAMD1A, IFNL1, ZNF304, HSPBP1, ZNF551, SOCS2, IBA57, SLC2A3, ZNF226, NECTIN2, AKAP5, S100A11, LRRC42, SUPT16H, ZSCAN4, FIRRM, ARHGAP18, KPTN, GATA6, CFTR, MYL12B, PVR,
REG1A, CLCN4, GP6, OR4D1, SFT2D2, STIL, DRC8, ZDHHC2, AP1S3, RBM25, TBC1D4, NUP133, PSENEN, SPAG9, MANEA, EID2, CLCN5, DCBLD1, MORC4, CLCC1, LRCH1, DGCR11, PRRC2C, CRB3, UNC13D,
DMAC2, R3HDML, ODAM, GKN2, ZNF211, SPHK2, PPP2R1A, SLC30A4, CPNE9, ZNF417, CLTB, FLRT3, CEMIP2, SP5, ZNF567, MSX2, FOXA3, ROR1, FILIP1L, ZNF850, RELL1, ZNF8, MIA2, ZBED6, F5,
FUS, EDA, CNOT7, PPP5C, LRPAP1, USP6NL, BROX, SERAC1, ZNF587, CDCA2, TMEM63A, PIGG, CELA1, ZNF195, REG4, CLDN6, COL28A1, ATP1B1, PKP2, ZNF607, LMNTD1, ZDHHC20, PSAPL1, TIGAR, SLC39A1,
TLR4, PGBD2, NUDT4, BPNT2, TSPAN8, TNS4, ZNF326, PTBP3, CPOX, PTPN21, ATF7IP2, ZNF283, TM9SF2, ASPM, KCNJ13, IFT25, SPTLC2, ACADL, STEEP1

Low expression (147):
LOC100506730, SHPRH, IDS, TMEM185A, TAF9B, POFUT4, PHF19, TERF2IP, ZNF669, TMEM232, KYAT1, COQ5, ODAD4, MLYCD, SPIRE1, NECAB1, PSMD5, ETV2, PPIA, DDHD1, FLJ37035, CAHM, CLCA2, HYLS1, ATP6V0E2,
NUDT19, ZNF559, MKX, CBX3P2, ARRDC3, THSD7B, LYRM7, HSD17B12, PALS2, RELA, TBC1D2B, ZNF766, ELOVL5, ENO2, PBDC1, GPR25, LINC00294, CACNA1B, SLC36A4, CCDC106, LETMD1, RUSF1, COA5, FZD1, ZNF480,
DBN1, SUGT1P3, RRAGB, PLPPR4, LOC100507283, TAS2R9, HLTF, VPS28, MPV17, WBP2, GATD1, SMIM19, ASIP, MED8, LACTB2, CCR6, FAM227B, PLCL1, DHX40, RNF180, MAGEA4, SPANXA2-OT1, LRRN1, POMT1, ASAP1,
TFEC, CUTA, MYOM2, MTCH2, MNDA, IL22, CHD9, ANXA5, SLC25A27, SLC26A7, VSTM1, PFN2, ZHX2, TMEM91, NICOL1, RDX, FMO3, TNRC6B, TSC22D3, LOC100506713, C1orf216, IFNA2, PAN2, HIVEP2, FBXL21P,
UBE2D4, PIP4P2, ZC3H6, FOXB1, CMSS1, SACS-AS1, ST3GAL4, SLCO4C1, CHFR, LINC00475, IGLV3-25, TMEM132B, SEPTIN6, TIMMDC1, CCDC159, LRIF1, AKAP7, RPE65, DCAKD, CDC42EP3, CSPG5, SMARCC2, QKI, TERF2, DCLK1,
MAPK12, ADAMTS10, LOC100505811, PMS2P1, UGT2B4, AGPAT1, CDKL1, PDCD4, RTL8C, ZNF14, ZFAND2A, NDUFV1, ZNF76, SCNN1D, COPS7B, PDYN, MAP2K5, APPBP2, NETO2, MBLAC2, NMNAT1, CBX7
